microRNA set: Diras1
Species: Mus musculus
Database: miEAA, miRTarBase mature

microRNAs (1):
- mmu-miR-7b-5p
